Organism: Mus musculus (genes given as human orthologs)
Source: Harmonizome dataset MPO Gene-Phenotype Associations
Set type: phenotype
Association: gene-phenotype associations from phenotyping studies of knockout mice
Measurement: association by various assays depending on phenotype

Genes (9):
TYR ELOVL3 ADAMTS20 KRT17 LEF1 BCL2 BLOC1S3 LYST SOX10

Gene list: abnormal hair follicle melanin granule morphology
any structural anomaly of the pigment particles in the hair follicles (Mammalian Phenotype Ontology, MP_0005072)
Link: http://www.informatics.jax.org/searches/Phat.cgi?id=MP:0005072
